Organism: Macaca mulatta
Source: Gene Ontology annotations
Aspect: biological process
Evidence codes: IEA electronic annotation

Genes annotated directly (1):
- MESP1 (mesoderm posterior bHLH transcription factor 1): involved in, IEA

Further genes annotated to more specific terms (3):
HAND1 HAND2 TBX5

GO term: cardiac ventricle formation
The developmental process pertaining to the initial formation of a cardiac ventricle from unspecified parts. A cardiac ventricle receives blood from a cardiac atrium and pumps it out of the heart.
Identifier: GO:0003211
Parent terms: is a cardiac chamber formation; part of cardiac ventricle morphogenesis
Child terms with annotated genes: cardiac left ventricle formation (2); cardiac right ventricle formation (2)
